Organism: Mus musculus
Source: MSigDB 2026.2.Mm, Mammalian Phenotype Ontology

Members (23):
- Ablim3 (actin binding LIM protein family, member 3)
- Acta2 (actin alpha 2, smooth muscle, aorta)
- Blnk (B cell linker)
- Bmal1 (basic helix-loop-helix ARNT like 1)
- Chmp4c (charged multivesicular body protein 4C)
- Col4a3 (collagen, type IV, alpha 3)
- Cpa3 (carboxypeptidase A3, mast cell)
- D030056L22Rik (RIKEN cDNA D030056L22 gene)
- Gadd45a (growth arrest and DNA-damage-inducible 45 alpha)
- Galnt1 (polypeptide N-acetylgalactosaminyltransferase 1)
- Got1 (glutamic-oxaloacetic transaminase 1, soluble)
- Il21r (interleukin 21 receptor)
- Il4 (interleukin 4)
- Kcnj10 (potassium inwardly-rectifying channel, subfamily J, member 10)
- Kiss1r (KISS1 receptor)
- Kit (Kit proto-oncogene receptor tyrosine kinase)
- Ltbp4 (latent transforming growth factor beta binding protein 4)
- Mcpt8 (mast cell protease 8)
- Pard3 (par-3 family cell polarity regulator)
- Pcdhb13 (protocadherin beta 13)
- Pycr2 (pyrroline-5-carboxylate reductase family, member 2)
- Tbk1 (TANK-binding kinase 1)
- Ube2b (ubiquitin-conjugating enzyme E2B)

Gene list: MP_DECREASED_BASOPHIL_CELL_NUMBER
lower than average number of basophils as measured by the percent of the total number of leukocytes
Exact source: MP:0002607
